RND1
Homo sapiens, miEAA, miRTarBase mature

microRNAs (2):
hsa-miR-199a-5p, hsa-miR-128-3p
